Organism: Homo sapiens
Source: miEAA, miRTarBase mature

microRNAs (3):
hsa-miR-214-5p, hsa-miR-512-5p, hsa-miR-873-5p

microRNA set: CDK3
